# PSMC2

Organism: Homo sapiens
Source: Harmonizome dataset Pathway Commons Protein-Protein Interactions
Set type: interacting protein
Association: protein-protein associations from low-throughput or high-throughput protein-protein interaction data
Measurement: association by data aggregation

proteasome (prosome, macropain) 26S subunit, ATPase, 2. The 26S proteasome is a multicatalytic proteinase complex with a highly ordered structure composed of 2 complexes, a 20S core and a 19S regulator. The 20S core is composed of 4 rings of 28 non-identical subunits; 2 rings are composed of 7 alpha subunits and 2 rings are composed of 7 beta subunits. The 19S regulator is composed of a base, which contains 6 ATPase subunits and 2 non-ATPase subunits, and a lid, which contains up to 10 non-ATPase subunits. Proteasomes are distributed throughout eukaryotic cells at a high concentration and cleave peptides in an ATP/ubiquitin-dependent process in a non-lysosomal pathway. An essential function of a modified proteasome, the immunoproteasome, is the processing of class I MHC peptides. This gene encodes one of the ATPase subunits, a member of the triple-A family of ATPases which have a chaperone-like activity. This subunit has been shown to interact with several of the basal transcription factors so, in addition to participation in proteasome functions, this subunit may participate in the regulation of transcription. This subunit may also compete with PSMC3 for binding to the HIV tat protein to regulate the interaction between the viral protein and the transcription complex. Alternative splicing results in multiple transcript variants encoding distinct isoforms. [provided by RefSeq, Mar 2011] (NCBI Entrez Gene Database, 5701)

Genes (1378):
RHBDD2 COPS8 APC HSPA12A IQGAP2 XRN2 GPS2 STK3 G3BP2 SNRNP70 ECT2 VDAC1 LETM1 P4HA2 NCAPH MGME1 DSC1 PRKAA2 PELP1 CHD8 VPS26A SENP3 LRWD1 ACTR1A POLD1
SMN2 CCT2 UBR5 KRT6B TXNL1 DTYMK PPP2R5C AP2B1 PSMD3 DDX21 AAK1 UBE2Q1 HAX1 NUP133 GCN1 SLC25A22 LZTR1 PCNT GSDME POLR2A CEPT1 PPP2CB SPEN NSF TUBGCP3
AQR RPL27 STK4 MORF4L1 PRDX1 CTNNA1 ANAPC10 NDUFA8 KIFBP EHD4 CSK LRPPRC AFG2B DHX15 SMC2 SEC16A SMARCD1 YWHAE AIMP1 PSMB2 HADHB SF3B1 PSMB8 AP1G1 ADRM1
AZI2 HNRNPF RAD50 KRT77 METTL13 VPS51 SACK1H CHTF18 UBB RPL18A TIMM13 LRRC40 RPS6KA3 POLDIP2 INTS13 SURF4 DDX20 DYNC1LI2 ALDH18A1 KRT1 PRKAG2 INTS12 TMPO MARK2 KRT80
RPS6KA1 EIF3B CCNT1 PRKCA SSR4 U2AF2 IPO7 DDX42 HTATSF1 SGPL1 PSMB7 HSD17B4 NSUN5 ETV6 DDX3X TRIP12 NUCLEOLIN RPS6KA6 NFKB1 SFPQ APOB PTK2B HADHA PARVB PRCC
HNRNPR PSMA8 EEF2 NR2F6 BID TRAFD1 SUCLA2 COPS7A RBX1 UBN1 ITPK1 KRT16 RBMX TUBB6 TIMM23 NELFB ANAPC11 RFC5 DDX41 FOXK2 RTCB MLEC AKAP8L RPS20 CARD10
PLOD3 FBXO22 AURKA THRAP3 THAP1 PDPK1 MRPS16 RPS2 PTBP1 KRT73 TRAF6 PURA MDN1 CAPZA1 IDH3G NACC1 LYZ CAMK1D NUP153 HYOU1 SHROOM3 BZW1 RPS27 DDX19B TMED9
USO1 RPS12 NUAK1 STRAP TTC27 TANC2 ILK PICALM RAD23B DDX39A U2SURP PRPF4 PAXIP1 CPNE3 PFKP SPTBN1 BAZ1A AKAP8 CCN1 FANCD2 MBD3 PPIA COPS3 EIF4G2 FUS
WIZ UBE3C IDH3B MAGED1 ULK3 EIF3E IQGAP1 ANAPC2 MAD1L1 SSR1 EHD1 EIF4ENIF1 CDC20 SCRIB FER CAT ELAVL1 PUM1 PSMA7 HRNR SEM1 RELA ARCN1 NUMA1 BTAF1
RPS17 SART1 RPN2 COPS2 UBE2D1 USP48 CCNE1 AGRN DDX1 SMARCC1 HMGB1 CDC27 AP2M1 MAPK8 RPL4 DNAJA4 KRT6A KRT7 ARFGEF2 SLC25A6 YBEY HDLBP SNUPN NUP155 NF1
DNAJA1 PUM2 EEA1 POLR1C ERCC6L ARG1 IPO4 COPS6 DOCK5 LAMB2 HAUS7 BCL7C SNRPB2 ATR VPS36 MAP2K3 TRIP13 YWHAQ BRIX1 TUBA3E COPB2 IPO13 NDRG1 ALDH3A2 CLTC
POLR3E LAGE3 SNRPF AP1B1 DDOST TNIK IMMT SCO2 ASAH1 GSPT1 MAGEE2 PPP2R5B ABRAXAS2 SKP2 RPL14 TBP FAM120A MAPK14 PSMD8 PSMA3 PIM1 RPS27A SHOC2 XPO6 RBM39
DNAJA3 SLC3A2 HSPB1 PSMC3 NIBAN2 DOCK8 EIF2B4 MYZAP STIP1 NONO CAMK2G UNC45A NUF2 RCN2 MAPT RPL18 KANSL1 CANX COXFA4 PLRG1 GEMIN5 COPE PSME3 KIF27 KPNA2
IQGAP3 NOS2 UFC1 SNW1 FZR1 SUPV3L1 ELOC DNAJC13 TUBG1 MACF1 OAZ1 HSPA8 ILF2 LIMA1 PPP1CA PABPN1 CSNK1A1 RPS5 GRPEL1 SRSF2 TUBB2B PRPF3 DSP POLE HUWE1
SDF2L1 RCN1 UPF1 STUB1 CDC42EP1 SLC25A10 ATP5F1C BTRC LYPLAL1 PBRM1 UMPS RBM4 RBBP7 COPS5 CHD7 CLPX DNAJB6 GATAD2A QARS FASN DNM2 MAT2A EIF3H SYMPK NUDC
AHNAK NRG1 FAF2 GNAS MYBBP1A YEATS4 TUBGCP2 RPS11 HNRNPC CYB5R3 NFKB2 RPL30 RPS21 NFRKB PRKAG1 API5 NUP93 TARDBP DIDO1 RPL6 RPL23A ATP5MF INTS6 MYO5C HNRNPUL1
EIF3D CTNND1 HELLS PSMB6 PI4KA TMEM33 SF3B2 FHOD1 MARS1 PFKM POLR3D PCDH10 YBX1 PSME4 SLC2A1 RBM7 ANAPC5 OSGEP HEBP1 SMARCA2 TNFAIP2 INO80E PARP4 UBQLN1 MARK3
THOC1 KPNB1 ACACA RANGAP1 CSTF3 PMS2 RPL3 MAP2K2 STAT2 NUDT21 RPL31 LRRC47 SMC1A PHGDH SPRTN HNRNPL SND1 KRT9 ARHGEF1 CDK9 DIAPH1 SPTLC1 MYO9A HSP90AA1 STAU1
RNGTT HSPD1 MLKL SFI1 MED4 ROCK2 TOX4 INO80 MYC WDR6 HSPA2 CPSF2 DCD USP10 SNRPD1 MARK4 IDS SSR3 TBL1XR1 INO80C NBN ESYT2 TCP1 DDX47 OAZ2
TLN1 STK10 SEC24C TUBB1 PRKAB2 PSTPIP2 DMAP1 FLNC GRWD1 CDK12 HSPA4 HSP90B1 CAPG SF3B3 PPP2R5E PAAF1 RPS18 CDC5L HNRNPU SLC25A1 ATP5PO ETFA ANXA11 S100A8 CHD1L
ACOT8 LENG9 RPP30 NCOR2 SLC25A12 YLPM1 GCDH PSMA1 SLC25A33 PDCD6IP ARF4 HSPA5 GTF3C1 UBE2C DNAJB11 VCP STAT3 RUVBL1 TPM4 GANAB AFG2A ABCF3 DDX46 CSNK2A1 STK33
UPF2 TPX2 PSMA5 MTHFD2 CDKN2AIP KIF4A MTA1 CHD4 BUB3 UBD TNPO1 SEC23A SNRNP40 ABCB7 STAG1 RPL29 CCT4 CCT8 ATP2A2 XPO5 MAIP1 NDUFA5 DPF2 PRPF40A WDR77
NFIC RPL27A PPP2R5A RPL5 SPTAN1 SYNCRIP SNAPC4 TAF15 RAB7A PELO MARK1 USP9Y UTRN SF3A3 TFG DST PSMC6 PPL SIK3 COPG2 PSME1 GMPS NDUFS3 POGZ SF3A1
CLP1 RPL10A STAB1 ERAL1 YWHAB SUB1 BLM SRRM2 ATXN10 EPPK1 CAD PSMD13 CHERP GULP1 CCNA2 WAPL FBXW7 PRPF8 MCRS1 PSMD11 RPS10 PPM1D EP400 PSMA6 RPS26
GTF2H1 GSN RPS7 ZNF281 VASP INTS8 YY1 RPLP0 KRT13 MLF2 RUVBL2 SEC61A1 CKAP4 RPS15A IFIH1 RACK1 RNH1 TGM3 PSMA4 MOGS TP53BP1 CPSF1 CHLSN XRCC6 SLC25A11
TUBB NPM1 SSBP1 EIF2S1 PTPN2 GOLGA2 HACL2 EIF3F TSG101 RPS23 KLB ACTB NDUFS2 TAF5L HEATR1 SEC13 BMP2K PIK3R4 MED12L HNRNPDL RARS1 GTF3C5 TRIM28 CTTN DCTN2
TRUB1 TTN RPL21 FLG2 GTF3C4 CCNE2 STAG2 ZCCHC8 PRKDC ASPH RPN1 PKN2 TUBGCP4 IMPDH2 IRAK1 POLR2E PSMD5 TUBB4A EXOC1 RPL19 TIMM50 PKP3 PABPC1 GNL3 TBK1
ABCF1 GAPDH MSH3 RPS6 GTPBP4 SDHA MVP ARGLU1 LUC7L2 NUP107 FAF1 BZW2 KMT2D PSMD4 AASS SMARCC2 FBXO6 ATRX VBP1 RPL36 RPS25 BCLAF1 TRAP1 SNRNP200 GTF3C3
RPS28 AGK KRT5 RPS9 FANCI ATP5F1A ZC3HC1 INO80B SRSF1 TRRAP EXOC5 TNKS2 CNOT1 AMER1 ARF5 SMCHD1 DNAJC10 CUL1 CHD3 XPO1 RNF20 UBE2S TFPT PPP2R1B GTF2I
XRCC5 MRPS22 NUP205 AARSD1 VRK1 RBM17 CLINT1 KRT4 ITGB4 ANAPC4 INO80D RRBP1 MED12 TAF9 ERCC1 HNRNPA2B1 BABAM1 COL8A1 CIITA RIF1 LDLRAP1 SF3A2 RPL22 INTS1 KRT8
RPL24 SRSF6 KNL1 RPL23 RPS14 PDIA4 RPL11 MCM7 HIC2 PSMA2 SYK SMARCAD1 UBR2 ARAP1 FERMT1 PCBP2 OAZ3 RGPD6 NDUFS1 POLR1A SCYL2 TNK2 LRRC1 GTPBP1 RPS13
HACD3 RPS6KB2 SUMO4 CNOT10 PSMD2 HNRNPAB ARID1A BCR ECPAS HNRNPK FYTTD1 CAMK2D XRN1 SF3B4 HNRNPH1 SEPTIN9 ZNF638 RXRB SKP1 OXSR1 RBM45 COPA TIMMDC1 KRT17 SCAF8
GNB3 IPO5 MAD2L1 MAX PKN1 PRKACA PRMT1 PPP6C NIPBL PRP4K WDR5 EIF2S2 GAK KDM1A LARP1 PNN MELK RNF17 SNRPD3 EXOC2 H4C6 SMC4 MICOS13 UNC45B HNRNPUL2
RNF146 FOXK1 OAT HIP1R MTREX SRP9 MRPS34 PSMD6 EPRS1 RPL17 KARS1 RPL12 PPFIA1 GTF2B PRKAA1 SLC1A5 HNRNPCL1 ACIN1 SLC25A3 EPB41L3 TUBB3 PSMD1 RFC4 TNKS GYS1
GSK3A ATXN7 PDLIM7 VIM SRP68 ANAPC7 ELF2 CPSF4 CCT5 RCOR1 RSL1D1 SRP54 SEC61B IGF2BP3 CCNA1 WDR33 USP7 EEF1A1 SNRPD2 ARL1 PARP1 ELP1 HSP90AB1 MYH9 RING1
BRD7 SLC25A13 SETX DYNLL1 JUP RPS8 ATG4C EIF3G TOMM22 SRSF11 RAVER1 RPS24 LDHB DRG1 ILF3 RPL15 SLC39A7 EFTUD2 KRT78 DCTN1 IGF2BP1 SRP72 DHX8 STT3A TMOD3
RPL13 RNF32-DT CCNB1 DDX52 C1QBP CAPRIN1 SEC22B ZNF121 DIMT1 DYNC1I2 KHDRBS1 RBBP4 SUMO2 PTBP2 DYNC1LI1 CKS1B GPRC5A SERBP1 ACTR5 PCF11 MAP3K5 CWC15 ALYREF CDC23 CUL3
CAVIN1 RFC2 PIGK NOP56 CDK3 RAF1 EMD H1-10 RAD23A MAP3K11 SRRM1 SLIT2 TMED10 LIMS1 RBBP5 HIGD1A WDR18 EIF2D HSD17B12 GH1 SMURF2 SMARCA5 KRT10 ENAH GEMIN6
LMNA PSMC4 FBXW8 EXOSC10 MAP1B IK PSMD10 DDX39B APBB1IP GTF2F1 DOCK2 ACTR8 OSBPL8 SSUH2 RPL7 HIRA SNX12 CCT3 EEFSEC PSMD14 DDX23 FUBP1 NIPSNAP2 EIF3A PLK1
KTN1 EIF4A3 RPS3A NDC80 COPG1 RPSA CHEK1 KCNQ1 FIP1L1 RBM14 KIF2C CDK2 ALG1 CDC26 EEF1D BRD2 SEC31B HDAC2 HNRNPM ATP1A1 PRKCD MSH2 PCCB GSK3B BSG
HBS1L GOLGB1 CHMP2A NCOR1 DCLRE1B DYNC1H1 MAPKAP1 PSMB3 PTPN14 CKAP5 PSME2 ANP32A PPP2R1A NUP37 TARS2 ATP5MK H2BC7 RPL13A RPS3 TOP1 GATAD2B YBX3 GEMIN4 SRP14 DDX5
PAK4 KDELR2 MYL6 PKM ZNF326 FBL SLC25A19 DNAJB5 SQSTM1 SNRPE TOP2A SEC23B MORF4L2 EIF3I EZR HECW1 SRSF3 GNA14 TAOK1 CLASP1 UCHL5 CCT7 DDX19A HSPA9 HNRNPA1
EDC4 DDB1 U2AF1 SLC25A4 GRK5 XPOT CCDC85C PWP1 ORC2 SMARCB1 AIMP2 SUPT16H RBM10 INTS3 CALCOCO2 SMARCE1 RAD18 SRSF7 SNRPA P4HA1 USP24 SKIL ZBTB7C RAD21 EPS8L2
PHB1 GLUD1 SRSF5 KRT18 BAG3 SRPK1 ALB MET ADNP ELOB KIF11 DNAJA2 GRB2 ANXA2 PRKAB1 BCAS2 SET UBE2N UBA5 TAF12 TLN2 FLNA MPG DEPDC7 SQOR
HSPA1B IKBKE YWHAZ TTK TWF1 YWHAG KPNA4 TRIM5 EXOSC6 KLHL12 PPP6R3 TUBA1B ARHGEF2 TRIM21 HLTF UBE2E1 TMED2 ACTL6A IARS1 DARS1 SIK2 FLNB RPLP1 TUBA1A TUBB4B
DDX17 PSMD7 TPR NIP7 MPP2 DIAPH3 RPS29 CPSF7 ALDH1B1 SREK1 TNK1 CDC16 RNF2 HSPA6 RIOK1 BRD8 SDF4 RALY YTHDC2 MMS19 PLEC CDK1 EIF4A2 REL NUMB
NCAPG HNRNPA3 PGRMC1 BRD4 ATM TECR HDAC1 ACTR2 SMC3 ABCD3 UBL4A RBM15 ERCC3 RAN EIF4G1 INSIG2 RPS19 DDR1 RPS6KA4 TBKBP1 ANAPC1 RPL8 CNOT12 PSMB5 RFC3
PHB2 LARP4B SRPRB PARVA MYO15B DHX9 GTF3C2 POLR2H S100A11 PCCA HDAC6 HASPIN PSMC5 PRPF6 HNRNPD SRSF4 CLN6 KRT15 KTI12 SIRT7 NR2F2 CPSF3 TUBA1C TUBA4A NCAPD2
AP3B1 H2BC13 SLC7A5 SERPINB12 COPS4 UBE2M FAR1 ENO1 CCT6A USP11 ARFIP1 GTF3C6 WRNIP1 MATR3 NIPSNAP1 FEN1 PTGES2 KPNA1 MAP2K4 REX1BD EIF3C EIF3L LARS1 MTA3 CDC73
HSPA4L USP14 PAK1 KIF21A SHC1 S100A9 RFX5 SARS1 SUCLG1 ORC3 CUL5 BCAP31 IDH3A AXIN1 MRE11 DOCK1 MAP7 SUGT1 RPL37A RFX1 SIN3A NELFCD CAND1 CNOT3 DLST
FKBP8 FLII CDIPT RPL10 NQO2 PABPC4 PRKN IGF2BP2 NOLC1 EXOC7 TANK HNRNPA0 DNM1L PRKCSH EGFR SEPTIN7 AURKB RPS4X PSMB1 SUMO1 PUF60 PPT1 LMO7 DDX6 EEF1G
TOMM70 SLC25A21 SRP19 RNF185 DNAJB1 CFL1 UBC ATP5F1B RAE1 TRMT1L CAMKK2 OLA1 EWSR1 UBA52 DPM1 MLH1 LGALS3BP EXOC4 SUFU MTA2 PRICKLE1 RAB1B H1-3 MAGED2 NSUN2
EIF5B EIF2S3 STAT1 SLC16A1 SNX2 ACTN4 PDHB EBNA1BP2 STK24 EHMT1 POLR2B PSMC1 LONP1 BUB1B CLIP1 CLPP ANXA1 ERP44 PPP2R5D GLI3 ACOX1 ANLN PRPF19 NAT10 HSPH1
KRT19 THOC2 TP53 RPL7A VPS33B CSE1L RNF130 TIAL1 VPS33A SEH1L PSMD12 IPO9 MYO9B RANBP2 BUB1 PPP2CA RACGAP1 NR2C2 ITCH PCK1 PTBP3 RPS16 EXOC3 DLAT SNRPA1
KRT2 COPB1 HSPBP1 PCBP1 ETF1 H1-1 ASS1 IRS4 PSMB4 MSH6 MED16 KRT14 NOP2 BAG2 SPR DSG1 NEK9 LAS1L TUFM MAP2K7 RPL35A EIF4A1 ANXA7 SMARCA4 AP2A1
NAP1L1 CALR USP39

Link: http://www.ncbi.nlm.nih.gov/gene/5701
